Disease: Ehlers-Danlos syndrome spondylodysplastic type 2
Species: Danio rerio
Database: Alliance of Genome Resources disease annotations
Description: An Ehlers-Danlos syndrome that is characterized by aged appearance, developmental delay, short stature, craniofacial disproportion, generalized osteopenia, defective wound healing, hypermobile joints, hypotonic muscles, and loose but elastic skin and has material basis in compound heterozygous mutation in the B3GALT6 gene.
Identifier: DOID:0050802
Synonyms: EDSP2; EDSSPD2; Ehlers-Danlos syndrome, progeroid type, 2
Parent terms: is a autosomal recessive disease; is a Ehlers-Danlos syndrome
Evidence codes: IEA electronic annotation

Associated genes (1):
- b3galt6 (beta-1,3-galactosyltransferase 6): implicated via orthology, IEA based on B3GALT6 (Hsa)
